# Pneumonia, Ventilator-Associated

Organism: Homo sapiens
Source: DisGeNET, all sources
Class: Disease or Syndrome

Score below 0.1, mostly text-mined (56):
CRP CEL LTF TNF SLC27A5 PARP9 BAG1 MAPK14 IL6 CXCL8 IL17A RARB SAFB RTN3 TREM1 ACTN1 ANGPT2 ATP12A ATP4A TSPO CAMP CELP CHRM3 COL4A5 DNASE1
ELANE GPX3 HOXD13 HRG ICAM1 IL1B IL4 MDK MPO PAEP PREP MAPK8 PTX3 S100A8 SAA1 SAT1 CCL2 SFTPD TLR4 VEGFA VAPB RAB3D UBAC1 SUMF2 PTPN22
FLVCR1 ATG16L1 ZC3HAV1 SLC2A10 BTBD8 MIR1236

UMLS: C1701940
